microRNA set: apoptotic process involved in endocardial cushion morphogenesis (GO:0003277)
Species: Mus musculus
Database: miEAA, GO Annotations indirect mature

microRNAs (3):
- mmu-miR-17-5p
- mmu-miR-106b-5p
- mmu-miR-20a-5p
